Organism: Homo sapiens
Source: MSigDB 2026.2.Hs, Human Phenotype Ontology

Members (96):
ASTL, BRWD1, BTG4, CCDC39, CCDC40, CCNO, CDC20, CFAP221, CFAP298, CFAP300, CFAP74, CHEK1, CLXN, CYP19A1, DAW1, DNAAF1, DNAAF11, DNAAF19, DNAAF2, DNAAF3, DNAAF4, DNAAF5, DNAAF6, DNAH1, DNAH11,
DNAH5, DNAH7, DNAH9, DNAI1, DNAI2, DNAJB13, DNAL1, DRC1, DRC2, DRC4, FBXO43, FIGLA, FOXJ1, FOXL2, GAS2L2, GGPS1, HSF2BP, HYDIN, KASH5, KPNA7, LRRC56, MCIDAS, MEI1, MEIOB, MGA,
MOS, MSH4, MSH5, NEK10, NLRP2, NLRP5, NLRP7, NME5, NME8, ODAD1, ODAD2, ODAD3, ODAD4, OFD1, PABPC1L, PADI6, PANX1, PATL2, PGR, POF1B, PRLR, PSMC3IP, REC114, RPGR, RSPH1,
RSPH3, RSPH4A, RSPH9, SPAG1, SPATA22, SPEF2, STK36, SYCP2L, TLE6, TOP6BL, TRIP13, TTC12, TUBA1C, TUBA4A, TUBB8, WEE2, ZFP36L2, ZMYND10, ZP1, ZP2, ZP3

Gene list: HP_FEMALE_INFERTILITY
Female infertility
Exact source: HP:0008222
